# progressive myoclonus epilepsy

Organism: Caenorhabditis elegans
Source: Alliance of Genome Resources disease annotations
Evidence codes: IEA electronic annotation

A variable age at onset electroclinical syndrome characterized by a relentlessly progressive disease course until death.

Associated genes (11):
- mab-20 (Semaphorin-2A): implicated via orthology, IEA based on SEMA6B (Hsa)
- memb-1 (Golgi SNAP receptor complex member 2 homolog memb-1): implicated via orthology, IEA based on Membrin (Dme)
- memb-2 (Golgi SNAP receptor complex member 2): implicated via orthology, IEA based on Membrin (Dme)
- scav-1 (SCAVenger receptor (CD36 family) related): implicated via orthology, IEA based on Scarb2 (Mmu)
- scav-2 (SCAVenger receptor (CD36 family) related): implicated via orthology, IEA based on Scarb2 (Mmu)
- scav-3 (Sensory neuron membrane protein 2): implicated via orthology, IEA based on Scarb2 (Mmu)
- scav-4 (SCAVenger receptor (CD36 family) related): implicated via orthology, IEA based on Scarb2 (Mmu)
- scav-5 (SCAVenger receptor (CD36 family) related): implicated via orthology, IEA based on Scarb2 (Mmu)
- scav-6 (SCAVenger receptor (CD36 family) related): implicated via orthology, IEA based on Scarb2 (Mmu)
- smp-1 (Sema domain-containing protein;Semaphorin-1A): implicated via orthology, IEA based on SEMA6B (Hsa)
- smp-2 (Sema domain-containing protein): implicated via orthology, IEA based on SEMA6B (Hsa)

Further genes annotated to more specific terms (20):
asah-1, asah-2, egl-27, egl-36, F18A11.5, F40G9.19, gpch-1, gsy-1, ifa-1, ifa-3, ifb-2, ifc-1, lagr-1, lmn-1, mttu-1, mua-6, polg-1, prkl-1, shw-1, shw-3

Identifier: DOID:891
Synonyms: atypical inclusion body disease; atypical inclusion-body diseases; Biotin-Responsive Encephalopathies; Biotin Responsive Encephalopathy; Familial Progressive Myoclonic Epilepsy; May White syndrome
Parent terms: is a variable age at onset electroclinical syndrome; is a Myoclonic Epilepsies
Child terms with annotated genes: dentatorubral-pallidoluysian atrophy (1); sensory ataxic neuropathy, dysarthria, and ophthalmoparesis (1); progressive myoclonus epilepsy 4 (6); progressive myoclonus epilepsy 3 (2); progressive myoclonus epilepsy 7 (3); progressive myoclonus epilepsy 6 (2); progressive myoclonus epilepsy 9 (6); progressive myoclonus epilepsy 8 (1); spinal muscular atrophy with progressive myoclonic epilepsy (2); MERRF Syndrome (1); Lafora disease (2); Unverricht-Lundborg syndrome (1)
